Set: Oestrogen Deficiency
Species: Homo sapiens
Database: Harmonizome dataset DisGeNET Gene-Disease Associations
Link: https://www.disgenet.org/browser/0/1/0/C0853662
Set type: disease
Association: gene-disease associations curated from genetic association studies
Measurement: genetic association by data aggregation from genome-wide association and other genetic association studies

Genes (76):
ADIPOQ, ADM, AGT, ANGPT2, APOE, BEST1, BMI1, BMP2, BRCA1, CAT, CCL2, CD74, COMMD3-BMI1, CREB1, CSF1, CYP11A1, CYP19A1, DKK1, DMD, DPP4, DYRK1A, EGLN1, ESR1, FAS, FASLG,
FOXO1, FSHR, GJA1, GPER1, GRN, HIF1A, HSPA4, IFNG, IGF1, IL10, IL11, IL17A, IL1A, IL1B, IL2, IL23A, IL6, LEP, METTL3, MT-CO2, MYC, NLRP3, NOD2, NPY, PLCG2,
PPP2CA, PTGS2, PTH, PTPA, RB1, RBBP4, RUNX2, S1PR2, SATB2, SERPINE1, SHOX, SIRT1, SIRT6, SLC2A1, SOST, TERT, THNSL2, TJP1, TNF, TNFRSF11A, TNFRSF11B, TNFRSF25, TNFSF11, TRAF6, TRAP,
UCN
